iModulon: Singlet-10 iModulon
Species: Pseudomonas aeruginosa PAO1
Database: iModulonDB, dataset precise411
Category: Singlet
Method: independent component analysis of an RNA expression compendium
Expression variance explained: 0.06%

Member genes:
- PA2311: hypothetical protein
